GO term: regulation of cardiac muscle contraction by regulation of the release of sequestered calcium ion
Species: Caenorhabditis elegans
Database: Gene Ontology annotations
Description: Any process that modulates the frequency, rate or extent of cardiac muscle contraction via the regulation of the release of sequestered calcium ion by sarcoplasmic reticulum into cytosol. The sarcoplasmic reticulum is the endoplasmic reticulum of striated muscle, specialised for the sequestration of calcium ions that are released upon receipt of a signal relayed by the T tubules from the neuromuscular junction.
Identifier: GO:0010881
Parent terms: is a regulation of release of sequestered calcium ion into cytosol by sarcoplasmic reticulum; is a regulation of cardiac muscle contraction by calcium ion signaling
Aspect: biological process
Evidence codes: IBA biological aspect of ancestor

Genes annotated directly (2):
- fkb-8 (peptidylprolyl isomerase): involved in, IBA
- fkb-2 (peptidylprolyl isomerase): involved in, IBA
